retrograde trans-synaptic signaling by trans-synaptic protein complex
Bos taurus, Gene Ontology annotations

Cell-cell signaling from postsynapse to presynapse, across the synaptic cleft, mediated by trans-synaptic protein complex.

Identifier: GO:0098942
Parent terms: is a retrograde trans-synaptic signaling; is a trans-synaptic signaling by trans-synaptic complex
Aspect: biological process
Evidence codes: IEA electronic annotation

Genes annotated directly (2):
- TENM2 (teneurin transmembrane protein 2): involved in, IEA
- DAG1 (dystroglycan 1): involved in, IEA
